GO term: retinol transmembrane transporter activity
Species: Canis lupus familiaris
Database: Gene Ontology annotations
Description: Enables the transfer of retinol from one side of a membrane to the other. Retinol is vitamin A1, 2,6,6-trimethyl-1-(9'-hydroxy-3',7'-dimethylnona-1',3',5',7'-tetraenyl)cyclohex-1-ene, one of the three components that makes up vitamin A.
Identifier: GO:0034632
Synonyms: vitamin A1 transporter activity
Parent terms: is a alcohol transmembrane transporter activity; is a vitamin transmembrane transporter activity; is a lipid transmembrane transporter activity
Aspect: molecular function
Evidence codes: IEA electronic annotation

Genes annotated directly (3):
- LOC102151424: enables, IEA
- RBP4 (retinol binding protein 4): enables, IEA
- STRA6 (signaling receptor and transporter of retinol STRA6): enables, IEA
